Organism: Homo sapiens
Source: DSigDB
Evidence: kinase inhibitor profiling, GSK panel

Targets (14):
- ABL1 (ABL proto-oncogene 1, non-receptor tyrosine kinase): 8.9% of control activity at 1uM
- AURKC (aurora kinase C): 7.53% of control activity at 1uM
- CSF1R (colony stimulating factor 1 receptor): 8.79% of control activity at 0.1uM; 3.9% of control activity at 1uM
- FLT3 (fms related receptor tyrosine kinase 3): 10.93% of control activity at 1uM
- FLT4 (fms related receptor tyrosine kinase 4): 2.78% of control activity at 1uM
- KIT (KIT proto-oncogene, receptor tyrosine kinase): 9.83% of control activity at 0.1uM; -2.32% of control activity at 1uM; 14.44% of control activity at 1uM
- MUSK (muscle associated receptor tyrosine kinase): 12.83% of control activity at 0.1uM; 5.88% of control activity at 1uM
- NTRK1 (neurotrophic receptor tyrosine kinase 1): 10.79% of control activity at 1uM
- NTRK2 (neurotrophic receptor tyrosine kinase 2): 9.27% of control activity at 1uM
- NTRK3 (neurotrophic receptor tyrosine kinase 3): 7.17% of control activity at 1uM
- PDGFRA (platelet derived growth factor receptor alpha): 11.25% of control activity at 0.1uM; 6.56% of control activity at 1uM; 2.09% of control activity at 1uM; 2.07% of control activity at 1uM
- PDGFRB (platelet derived growth factor receptor beta): 13.33% of control activity at 1uM
- PTK2B (protein tyrosine kinase 2 beta): 14.57% of control activity at 1uM
- RET (ret proto-oncogene): 14.7% of control activity at 0.1uM; 14.46% of control activity at 1uM; 9.32% of control activity at 1uM

Compound: GW770249A
